Gene set: Butyrophylin-like
Species: Homo sapiens
Database: Harmonizome dataset InterPro Predicted Protein Domain Annotations
Link: https://www.ebi.ac.uk/interpro/entry/IPR003879
Set type: protein domain
Association: protein-protein domain associations by sequence similarity to domain signatures
Measurement: association by computational motif search

Genes (66):
- TRIM43B (tripartite motif containing 43B)
- TRIM16L (tripartite motif containing 16 like (pseudogene))
- TRIML2 (tripartite motif family like 2)
- MID2 (midline 2)
- RFPL4B (ret finger protein like 4B)
- TRIM21 (tripartite motif containing 21)
- BTN3A1 (butyrophilin subfamily 3 member A1)
- ERMAP (erythroblast membrane associated protein (Scianna blood group))
- RFPL3 (ret finger protein like 3)
- BSPRY (B-box and SPRY domain containing)
- TRIM64 (tripartite motif containing 64)
- BTN2A1 (butyrophilin subfamily 2 member A1)
- TRIM77 (tripartite motif containing 77)
- TRIM35 (tripartite motif containing 35)
- TRIM6 (tripartite motif containing 6)
- TRIM58 (tripartite motif containing 58)
- RNF39 (ring finger protein 39)
- TRIM17 (tripartite motif containing 17)
- TRIM50 (tripartite motif containing 50)
- TRIM43 (tripartite motif containing 43)
- BTNL8 (butyrophilin like 8)
- BTNL9 (butyrophilin like 9)
- TRIM25 (tripartite motif containing 25)
- FSD1L (fibronectin type III and SPRY domain containing 1 like)
- BTN1A1 (butyrophilin subfamily 1 member A1)
- TRIM26 (tripartite motif containing 26)
- TRIM51 (tripartite motif-containing 51)
- LOC101930235
- TRIM49B (tripartite motif containing 49B)
- BTN3A3 (butyrophilin subfamily 3 member A3)
- RFPL2 (ret finger protein like 2)
- TRIM16 (tripartite motif containing 16)
- TRIM15 (tripartite motif containing 15)
- TRIM22 (tripartite motif containing 22)
- TRIM4 (tripartite motif containing 4)
- MID1 (midline 1)
- TRIM64B (tripartite motif containing 64B)
- TRIM60 (tripartite motif containing 60)
- TRIML1 (tripartite motif family like 1)
- TRIM68 (tripartite motif containing 68)
- TRIM49 (tripartite motif containing 49)
- FSD2 (fibronectin type III and SPRY domain containing 2)
- TRIM27 (tripartite motif containing 27)
- TRIM72 (tripartite motif containing 72)
- RFPL4AL1 (ret finger protein like 4A like 1)
- TRIM65 (tripartite motif containing 65)
- TRIM38 (tripartite motif containing 38)
- TRIM10 (tripartite motif containing 10)
- RFPL4A (ret finger protein like 4A)
- RNF135 (ring finger protein 135)
- TRIM36 (tripartite motif containing 36)
- TRIM49C (tripartite motif containing 49C)
- BTNL3 (butyrophilin like 3)
- MEFV (MEFV innate immunity regulator, pyrin)
- TRIM62 (tripartite motif containing 62)
- BTN2A2 (butyrophilin subfamily 2 member A2)
- TRIM5 (tripartite motif containing 5)
- TRIM39 (tripartite motif containing 39)
- TRIM14 (tripartite motif containing 14)
- RFPL1 (ret finger protein like 1)
- TRIM11 (tripartite motif containing 11)
- TRIM34 (tripartite motif containing 34)
- TRIM7 (tripartite motif containing 7)
- TRIM69 (tripartite motif containing 69)
- TRIM41 (tripartite motif containing 41)
- SPRYD4 (SPRY domain containing 4)
